Gene set: imaginal disc development (GO:0007444)
Species: Drosophila melanogaster
Database: FlyEnrichr library GO Biological Process 2018
Set type: genes annotated to a Gene Ontology biological process

Genes (139):
puf ci C15 Irk3 Sin3A Nrg dx pic eyg Duox noc Fkbp14 Ddc eca Wnk Vajk3 aos Bx42 Rab5 ppan Rabex-5 ple dos CG14204 Caf1-180
dac fray Rack1 scaf E2f2 bowl dpp Set2 Cyp9f2 hyd toy Sox15 mei-41 esg Sb Skp2 ewg wg Amun chinmo Irk1 Idgf3 Mcm10 Bx tws
dop cpb E2f1 Dll grp lace frc dally en Pax CtBP Irk2 elB Arl1 jar lama pygo Idgf2 Idgf5 zfh2 bnl CG2604 hui ash2 pico
dlt Idgf6 CG2767 Apc ap sxc tkv N Abd-B 14-3-3epsilon B4 LIMK1 Ipk2 cad Septin2 Notum ebi Ndfip pyd dachs vito Apc2 dsx Nos Invadolysin
bs cpa al Ser ctp vg Septin5 Idgf1 Awh Snx3 Sdb ida G9a csw holn1 lin Nop60B Mbs spdi Dsp1 CHOp24 kay hh mus304 CG11893
btl wge RpS28a tsh Pp2B-14D sav Idgf4 CG5446 Egfr Dad ft sd Nup154 Sps1
